microRNA set: GGGUGUG
Species: Homo sapiens
Database: miEAA, miRBase Seed family mature

microRNAs (1):
- hsa-miR-4455
